mannokinase activity
Candidozyma auris, Gene Ontology annotations

Catalysis of the reaction: ATP + D-mannose = ADP + D-mannose 6-phosphate.

Identifier: GO:0019158
Parent terms: is a hexokinase activity
Aspect: molecular function
Evidence codes: IEA electronic annotation

Genes annotated directly (1):
- B9J08_002566: enables, IEA
